Organism: Homo sapiens
Source: Enrichr library GO Biological Process 2026
Set type: genes annotated to a Gene Ontology biological process
Resource: http://www.geneontology.org/

Genes (9):
RBM24, QKI, TENT4B, TENT4A, ZFP36, ARID5A, ELAVL4, METTL16, LARP4B

Gene list: Regulation of 3'-UTR-mediated mRNA Stabilization (GO:1905868)
